Transcription factor: ZNF728 (zinc finger protein 728)
Species: Homo sapiens
Database: ChEA3 tissue library, heart
Content: genes co-expressed with the factor in samples of this tissue

Co-expressed genes (300):
ZNF208, DMD, ZNF283, ZNF680, AKAP6, PGR, ZNF546, ZNF91, FRY, ZBTB20, FILIP1, USH2A, ZNF41, ZNF780B, HERC1, RP11-849F2.7, CCSER1, ARMC2, CTNNA3, RICTOR, VWA8, DST, FGD4, RP11-315D13.1, ZNF44,
LNPEP, DPY19L2P2, POLK, INO80D, RNF180, AC007256.5, ZNF17, CDKL5, ZNF98, CRPPA, DENND1B, ZNF615, RASAL2, CCDC7, ANK2, TRPM7, PCDHGB3, PLD1, PDCD6IPP2, MTND1P21, ZNF676, ATP8A2P2, SFMBT2, AK3P3, BMPR1AP1,
RP11-9J18.1, CH17-472G23.4, SLC1A2, PTPDC1, RP11-56H7.2, ZBTB25, TPST2P1, ABCC9, C6orf163, ZNF774, NR3C2, ADRA1A, AMD1P3, AFG1L, MESTP1, PRKAA2, GARNL3, ZC3H12C, ANO5, LONP2, EEF1DP3, PPARGC1B, PAG1, ITGA9, ASH1L,
ZNF483, NCKAP5, LPP, ZNF527, SGCD, TCP11L2, RP11-241F15.3, MYO9A, PDE3A, QTMAN, PLCL2, VPS8, ARHGAP5, OPA1, FBXW7, PPARGC1A, MYCBP2, STARD13, PCDHGB8P, FLACC1, HYCC2, RP11-709A23.2, CAPS2, ZNF658, AGTPBP1,
ZNF790, RGS17P1, NHLRC2, PCDHGA9, MORC3, DDX10P1, DDX60L, TTC21B, PCDHGA5, NFIA, N4BP2L2, APC, GABRB1, SFMBT1, RP11-777B9.5, PPP1R9A, HIPK3, ZNF793, USP31, TMEM212, DNAH3, NMNAT1, PHLDB2, PCDHGA6, STK33,
NCOA2, ARK2N, MPDZ, FNIP1, GDAP2, GPR155, EXOC6B, PCDHGB1, KAT6B, CTD-2245F17.3, CSNK1A1P1, EPHA3, ZNF595, ZNF805, IQCJ, KRABD2, VPS13D, PCDHGA8, TTN, LARP4P, ZNF333, RP11-317F20.2, NPHP3-ACAD11, ZNF559, FCGR2C,
SLC25A16, DDX60, MTO1, AKAP13, MKLN1, DIS3L, RALGAPA1, NANOGP4, KLRD1, PCDHGB9P, RP11-47I22.4, SYNJ2BP, LCLAT1, ZNF717, GAS2, UBR3, BMP2KL, AP000925.2, SRGAP3, PPARA, LAMA2, CHN2, RPL21P47, ZNF562, HDAC9,
PCDHGA2, MTMR9, ZNF181, GUCY1A2, INPP4B, AC010886.2, GOLGA8R, FAM135A, CTD-2554C21.2, GK, DLG2, SMG1P1, ZFP3, MCPH1, ZNF684, NLRC3, ASB11, SSTR2, RPSAP36, SMARCA2, PXMP4, ZNF248, RP11-358D17.1, PEX1, SPG11,
PLCL1, ASXL2, ZEB2, RP11-58E21.1, ATP8B4, TMEM144, ADGRB3, ZNF772, SUMO2P8, ZNF493, HECW2, SPHKAP, SMG1P5, ZNF844, APOL4, NPM1P8, ZNF674, HTN3, PCDHB11, NDUFS1, FRMD5, KRT18P31, SNX13, ANK3, LDLRAD4,
ZNF81, RP1-76C18.1, UBE2FP2, ZNF829, PDE4DIP, GVINP1, PHC3, LRRC37A15P, KATNAL1, ZNF470, GABRA4, PCDHGB2, AC006461.2, SETDB2, RP11-74M13.4, TNNI3K, CACNB2, KRIT1, CCDC91, PCNX1, GLIPR1L2, ZNF573, SCAF8, ZNF141, FANCC,
MTRNR2L1, ZNF563, ATE1, ALDH8A1, SLC37A2, RYR2, ABCB4, ZYG11B, HECTD1, ARFGEF2, DNAJC27, ZNF106, ARL17B, STK3, CEP350, MKRN5P, NCMAP, ZNF438, MYLK3, ZFX, C8orf88, HYDIN2, BIRC6, AKR1B15, SMG1P3,
PES1P2, EEF1A1P32, UBR1, VSTM4, KANK1, RP11-153M7.3, METTL25, ATAD2B, RP11-795J1.2, GPHN, SLK, MINDY2, ZNF529, DPY19L1P1, SLC16A7, KIR3DX1, EML1, TATDN1P1, ZNF619, MITF, ZNF570, FAABTP, PCDHGA1, SMIM8, CDH19
